vesicle fusion
Bos taurus, Gene Ontology annotations

Fusion of the membrane of a transport vesicle with its target membrane.

Identifier: GO:0006906
Parent terms: is a vesicle organization; is a organelle membrane fusion; part of vesicle-mediated transport
Child terms with annotated genes: endosomal vesicle fusion (6); SNARE complex assembly (9); Golgi vesicle fusion to target membrane (1); vesicle fusion with Golgi apparatus (5); multivesicular body-lysosome fusion (2); autophagosome-lysosome fusion (14); autophagosome-endosome fusion (1); phagosome-lysosome fusion (9); vesicle fusion to plasma membrane (8); secretory granule-lysosome fusion (1)
Aspect: biological process
Evidence codes: IBA biological aspect of ancestor; IEA electronic annotation; IMP mutant phenotype; ISS sequence or structural similarity

Genes annotated directly (7):
- CAV2 (caveolin 2): involved in, IEA; ISS PMID:12743374
- DYSF (dysferlin): involved in, ISS
- EEA1 (early endosome antigen 1): involved in, IEA
- STX11 (syntaxin 11): involved in, IEA
- VAMP2 (vesicle associated membrane protein 2): involved in, IMP PMID:21926345; ISS; IBA
- VAMP7 (vesicle associated membrane protein 7): involved in, IEA; ISS PMID:10888671
- VAMP8 (vesicle associated membrane protein 8): involved in, IBA; IEA

Genes annotated directly: involved in, IBA (10):
GOSR1, GOSR2, STX17, STX1A, STX4, STX5, STX7, STX8, VAMP1, VAMP3

Further genes annotated to more specific terms (42):
VPS4A TGFBRAP1 PIKFYVE USO1 STX1B MYH10 TMEM175 RAB7A RAB20 TLK1 RUFY1 RAB4B VPS16 RUFY4 PIP4K2A STXBP2 STX19 YIPF7 ARL8B YIPF5 ATP13A2 CLTRN CHMP3 RAB2A RAB39A
SNAP29 VPS8 RAB7B RUBCNL VPS33A VAMP4 NKD2 SNCA RAB34 CLN3 SNAP25 PIP4K2B EPG5 VPS41 VTI1B SNAP47 YKT6
